Disease: retinitis pigmentosa 84
Species: Drosophila melanogaster
Database: Alliance of Genome Resources disease annotations
Description: A retinitis pigmentosa characterized by onset of night blindness between ages 3 and 4 years and complete blindness as early as age 7 that has material basis in homozygous or compound heterozygous mutation in the DHX38 gene on chromosome 16q22.2.
Identifier: DOID:0112141
Synonyms: DHX38-RELATED CONDITION; RP84
Parent terms: is a autosomal recessive disease; is a retinitis pigmentosa
Evidence codes: IEA electronic annotation

Associated genes (1):
- Prp16 (pre-mRNA processing factor 16): implicated via orthology, IEA based on DHX38 (Hsa)
